Organism: Homo sapiens
Source: DisGeNET, all sources
Class: Disease or Syndrome

Score 0.1 to 0.3 (2):
- CFDP1 (chromatin remodeling protein CFDP1)
- MALRD1 (MAM and LDL receptor class A domain containing 1)

Score below 0.1, mostly text-mined (59):
AGTR1, ELN, ACE, FBN1, MMP9, TNF, AGT, ATM, CYP11B2, REN, SHBG, SELENBP1, SLC33A1, ADIPOQ, CCHCR1, MYOCD, PGR-AS1, ACAN, AHSG, ANGPT2, B2M, CCND1, VPS51, CAD, CRP,
CTRL, CYBA, CYBB, CYP11B1, CYP19A1, DECR1, EDN1, ESR1, ESR2, FBLN1, HIF1A, IGF1, IL1B, IL6, ME1, MMP3, NOS3, TNFRSF11B, ENPP1, SLC5A2, SRF, TGFB2, UCP1, UMOD, DKK1,
ANGPTL2, NOX4, SOST, RETN, BCL11B, COPD, MIR203A, MIR30C1, MIR30C2

Disease: Aortic Stiffness
UMLS: C3178782
